Organism: Homo sapiens
Source: Enrichr library Enrichr Submissions TF-Gene Coocurrence
Set type: genes that most often occur with a transcription factor in gene lists submitted by users
Resource: http://amp.pharm.mssm.edu/Enrichr

Genes (299):
ABAT, ABCA1, ABLIM1, ABR, ADCY1, ALDH1A1, ALDOC, ANK1, ANK2, ANK3, ANKS1B, APOE, APP, ASS1, ATP1A2, ATP1B1, ATP2B2, ATP8A1, AURKB, AUTS2, BCL11A, BHLHE40, C3, CA2, CACNA1A,
CACNA2D1, CACNA2D3, CADM1, CADPS, CADPS2, CAMK1D, CAMK2B, CAMK2N1, CCN2, CCND1, CCND2, CD200, CD36, CDH13, CDKN1A, CELF2, CELSR1, CHD6, CHEK2, CHN1, CHN2, CLU, CNTN1, COBL, COL4A1,
COL4A2, CORO2B, CPE, CRMP1, CTNNA2, CTNND2, CXCL10, CXCL12, CYFIP2, DCLK1, DDIT4, DDR2, DLC1, DLG2, DLGAP1, DOCK4, DPP4, DPYSL2, DPYSL3, DST, DTNA, DUSP1, DUSP6, DYNC1I1, EDNRB,
EGFR, EGLN3, EGR1, ELMO1, ENC1, ENO2, ENPP2, EPAS1, EPHA4, EPHX1, ERC2, ESRRG, FABP5, FADS1, FGF1, FGFR1, FGFR2, FLNB, FLT1, FMO4, FN1, FOS, FOXP1, FRY, GABRB3,
GAD1, GAS7, GFRA1, GHR, GJA1, GLUL, GNAO1, GPM6A, GPM6B, GRB14, GRIA1, GRIA2, GRIK2, GRIN2B, GSN, GUCY1A1, HDAC9, HECA, HHAT, HLF, HOOK1, HOOK2, ID3, IGFBP2, IGFBP3,
IGFBP5, IQGAP2, ITGA6, ITM2C, ITPR1, JUN, KALRN, KCNMA1, KDR, KIAA1217, KIF1A, KIF5A, KIF5C, KIT, LGALS12, LGALSL, LIFR, LIMCH1, LMO7, LPAR1, LPL, LRIG1, LSAMP, MAP1B, MAP2,
MAPT, MEF2C, MEIS2, MERTK, MGLL, MLF2, MME, MRTFA, MTSS1, MTUS1, MYH10, MYT1L, NAV2, NCALD, NCAM1, NCOA3, NDRG1, NDRG4, NEBL, NEDD4L, NFIA, NFIB, NPAS2, NPPC, NR3C2,
NR4A2, NRCAM, NRN1, NRP1, NRP2, NRXN1, NT5E, NTRK2, NUAK1, OXR1, PAEP, PAM, PCDH9, PCDHB16, PCLO, PDE2A, PDE4B, PDE4D, PDGFRA, PDK4, PDPK1, PDZD2, PHACTR1, PIK3R1, PKN1,
PLCB1, PLCB4, PLK2, PLPP3, PLXNA2, PLXNA4, POLR2D, PPARGC1A, PRG2, PRICKLE2, PRKAR2B, PRKCA, PRKCB, PRKCE, PRKG1, PRNP, PSD3, PTGS2, PTP4A3, PTPRB, PTPRD, PTPRM, PTPRN2, PTPRR, PTPRZ1,
PXDN, RAP1GAP2, RASGRP1, RCAN2, RELN, RETREG1, RGS16, RGS2, RGS4, RGS5, RIMS1, RIPOR2, ROBO1, ROBO2, RORA, RTN1, RUNX1T1, RYR2, S1PR1, SATB1, SCG2, SCN2A, SEMA5A, SEMA6D, SERPINB8,
SERPINE2, SGK1, SGK3, SH3GL2, SHANK2, SLC1A1, SLC1A2, SLC6A1, SLC7A11, SLC8A1, SMARCA2, SNAP25, SNCA, SOCS2, SORBS1, SORBS2, SORL1, SPARC, SPARCL1, SPP1, STXBP1, SULF1, SULF2, SYN2, SYNE1,
SYT1, TCF4, TENM2, TGFBR3, THBS1, THY1, TIMP3, TINAGL1, TMTC1, TNC, TNIK, TNS1, TRAF3, TRIB2, TRIM2, TRIO, TSPAN7, TXNIP, VAV3, VIM, VLDLR, VSIG2, ZBTB16, ZBTB20

Gene list: RAPGEF4
